Organism: Homo sapiens
Source: ChEA3, ARCHS4 co-expression library
Content: the 300 genes whose expression follows the factor's most closely across public RNA-seq samples

Co-expressed genes (300):
RBPMS2, VRTN, L1TD1, NANOG, LIN28A, BZW1, SEPHS1, NPM1, H2AZ1, ABHD12B, C13orf42, CRIPTO, TRIM71, SEMA6A, POLR3G, GPC4, ZSCAN10, CYP2S1, HHLA1, SLC7A3, ZFP42, PODXL, PAICS, DNMT3B, MRS2,
NODAL, CNMD, PHC1, SLC16A1, POU5F1, USP44, RCC2, TERF1, LRRK1, DPPA4, NANOGP8, NUDT15, SSB, RRAS2, HMGB1, CLDN6, TENT5B, VASH2, GJA1, HMGB3, UGP2, NPFFR2, SALL4, MAD2L1, LARP7,
CECR2, EPHA1, ADAMTS19, SINHCAF, TMPO, MSH2, NLGN4X, LOC102724560, FZD7, ZIC3, PRDM14, APELA, G3BP1, SET, DESI2, LIN28B, ESRP1, FGF4, GLIPR1L1, CSE1L, LDHB, RAN, CRIPTO3, SALL2, SERBP1,
ANOS1, CD24, EIF1AX, NLN, TEAD2, LAPTM4B, NAE1, ABRACL, NTS, JARID2, CDC25A, IDH1, SKA3, RPL39L, HSPA8, ARID3B, IGF2BP1, TRA2B, LRRN1, B3GNT7, HSPD1, XRCC5, BEND3, STK26, MIXL1,
PAWR, HTR7, FRAS1, AK4, WDHD1, PSAT1, ASNS, EPHX3, IPO5, FKBP3, ANKRD18CP, TMEM167A, PSMA2, HSPE1, DSCC1, PPP1CC, SSBP1, ZIC5, HELLS, QSER1, TFAM, IGF2BP3, PRDX3, ARMCX2, CDC6,
SP5, SNRPN, NDC1, PSMA3, RAB15, PHC1P1, BUB1B, GULP1, SMARCC1, DDX21, PSIP1, GINS1, GLDC, BCAT1, HNRNPAB, TEX10, DSG2, UNG, TCEAL8, NR6A1, HNRNPD, MDN1, MSH6, GPR176, SFRP2,
JPT2, DCPH1, ATP11C, GAL, MIS18A, BMPR1A, MTA3, SC5D, TMEM97, KDM1A, F11R, GET1P1, RAD51AP1, XPO1, EIF3M, NASP, HNRNPA2B1, CYCS, RFC3, DCAF12L1, CDC123, SNRPF, RPF2, DNA2, DDX18,
HMGA1, FABP5, ETV4, CBX2, LARGE2, USP28, HSP90AB1, NPM3, CTBP2, ZNF732, HLA-DPB2, CCNG1, NUDT21, CLN8, PFAS, ERI1, ZWILCH, ACLY, ROR1, TIMCC, DLGAP5, SUMO1, FDFT1, PARP1, SALL3,
PPAT, GTF2E1, GLMN, UGT3A2, CHST4, TET1, BUB1, LYPLA1, MRPL3, HMMR, DENR, NFE2L3, SRSF3, GLRX3, JADE1, PRKCI, NUDCD1, ZNF281, ENAH, CCT8, CEBPZ, ZIC2, KLHDC7A, GMNN, EIF4E,
CRYGEP, WWC2, SRP9, AASS, NAP1L1, SPRY4, ERVMER34-1, GABRB3, GTF3C4, NAA50, BEND4, CHAF1A, SLC25A13, TXLNG, TCF7L1, CCNB1, HES3, PDPN, DCAF13, CCNA2, CCT5, MCM3, ILF2, EEF1E1, CDCA5,
TCEA1, DTL, HAS3, BCCIP, SALL1, DLAT, CDH3, PAK1IP1, ASNSP1, SNRPE, DHX33, RCOR2, CHEK1, LARS1, HNRNPA1, HSD17B4, UBE2N, FOXD3, AIF1L, RAB19, PHGDH, TRMT10C, SRSF1, PPP2R1B, OSTC,
TRIM28, CCT6A, USO1, AKIRIN1, RRP1B, PCDH1, MSX2, AP1M2, FGF13, WDR75, OIP5, UBE2K, MAD2L2, PRDX1, NOLC1, NAA15, VRK1, ATIC, TEAD4, VCL, AHCY, PDHB, COL26A1, ZNF93, PARPBP

Transcription factor: NKX12
